ARPC1A (Homo sapiens): relations recorded in curated interaction databases

ARPC1A interacts with AARSD1 (BioGRID) [PMID 22863883]; ACE2 (BioGRID) [PMID 34709727, 36057605]; ACTB (IntAct/BioGRID) [PMID 26496610, 35271311]; ACTN4 (BioGRID) [PMID 35271311]; ACTR2 (IntAct/DIP/BioGRID) [PMID 11805826, 22939629, 24981860, 26186194, 26344197, 26496610 and 4 more]; ACTR3 (IntAct/DIP/BioGRID) [PMID 11805826, 22939629, 24981860, 26186194, 26344197, 26655834 and 3 more]; ACTR3B (IntAct/BioGRID) [PMID 17353931, 24981860, 26186194, 28514442, 33961781]; AGFG1 (BioGRID) [PMID 22863883]; AHCY (IntAct) [PMID 28877994]; APPL1 (BioGRID) [PMID 35271311]; AR (BioGRID) [PMID 32814769]; ARL14EP (BioGRID) [PMID 35271311]; ARL3 (BioGRID) [PMID 35271311]; ARL6IP5 (BioGRID) [PMID 35271311]; ARL6IP6 (BioGRID) [PMID 35271311]; ARL8A (BioGRID) [PMID 35271311]; ARL8B (BioGRID) [PMID 35271311]; ARPC1B (DIP/BioGRID) [PMID 24981860, 26655834]; ARPC2 (IntAct/DIP/BioGRID) [PMID 11805826, 22939629, 24981860, 26186194, 26344197, 26655834 and 3 more]; ARPC3 (IntAct/DIP/BioGRID) [PMID 11805826, 22939629, 24981860, 26186194, 26344197, 26655834 and 3 more]; ARPC4 (IntAct/DIP/BioGRID) [PMID 11805826, 22939629, 24981860, 26344197, 26655834, 33961781]; ARPC5 (IntAct/DIP/BioGRID) [PMID 11805826, 22863883, 22939629, 24981860, 26186194, 26344197 and 3 more]; ARPC5L (IntAct/DIP/BioGRID) [PMID 22939629, 24981860, 26344197, 26655834, 33961781]; BAG3 (IntAct/BioGRID) [PMID 26496610]; BCAR1 (BioGRID) [PMID 33001583, 35271311].
ARPC1A interacts with BIRC3 (BioGRID) [PMID 30948266]; BRD4 (BioGRID) [PMID 30554943]; CALD1 (BioGRID) [PMID 35271311]; CALM1 (BioGRID) [PMID 35271311]; CALM2 (BioGRID) [PMID 35271311]; CALM3 (BioGRID) [PMID 35271311]; CALR (BioGRID) [PMID 22863883]; CALU (BioGRID) [PMID 22863883]; CAPZB (BioGRID) [PMID 35271311]; CCNF (BioGRID) [PMID 36114006]; CFTR (IntAct) [PMID 29924966, 31324722]; CHURC1 (BioGRID) [PMID 24981860]; CLEC4D (BioGRID) [PMID 34709727]; CNDP2 (BioGRID) [PMID 22939629]; CTBP1 (IntAct) [PMID 31041561]; CTTN (IntAct/BioGRID) [PMID 28877994, 35271311]; CUL7 (BioGRID) [PMID 24711643]; DAPK1 (IntAct/BioGRID) [PMID 32707033]; DBN1 (IntAct/BioGRID) [PMID 26496610]; DBNL (BioGRID) [PMID 35271311]; ELAVL1 (BioGRID) [PMID 19322201]; ERCC6 (BioGRID) [PMID 31722399]; ESR2 (BioGRID) [PMID 29509190]; EXOC7 (HPRD) [PMID 17086175]; EZH2 (BioGRID) [PMID 36517590].
ARPC1A interacts with G3BP1 (IntAct) [PMID 34901782]; GON7 (BioGRID) [PMID 22863883]; GRB2 (IntAct) [PMID 12577067]; HACD3 (IntAct) [PMID 17353931]; KRAS (BioGRID) [PMID 35271311]; L1TD1 (IntAct) [PMID 25702638]; LRRK2 (IntAct) [PMID 31046837]; MAP1LC3B (BioGRID) [PMID 33545068]; MAPT (IntAct) [PMID 35063084]; MIS12 (BioGRID) [PMID 35271311]; MTR (BioGRID) [PMID 22863883]; MYC (BioGRID) [PMID 35013218]; NAPA (IntAct) [PMID 28877994]; NAPG (IntAct) [PMID 28877994]; NCAPD2 (IntAct/BioGRID) [PMID 26186194, 28514442, 33961781]; NCAPG (IntAct/BioGRID) [PMID 26186194, 28514442, 33961781]; NCAPH (IntAct/BioGRID) [PMID 26186194, 28514442, 33961781]; NUPR1 (BioGRID) [PMID 32780723]; OLA1 (BioGRID) [PMID 22939629]; PHGDH (IntAct) [PMID 28877994]; PLEKHA7 (IntAct) [PMID 28877994]; PLK4 (BioGRID) [PMID 27872092]; PPP2R1B (BioGRID) [PMID 22863883]; PRKACA (BioGRID) [PMID 22863883]; PRKN (BioGRID) [PMID 35256949].
ARPC1A interacts with PTGES3L-AARSD1 (BioGRID) [PMID 22863883]; RBP1 (IntAct/BioGRID) [PMID 24981860]; RHOG (IntAct) [PMID 33513601]; RPN1 (IntAct) [PMID 28877994]; RPN2 (BioGRID) [PMID 36168628]; RPRD1B (IntAct) [PMID 28877994]; RPSA (IntAct) [PMID 28877994]; RRBP1 (IntAct) [PMID 28877994]; RSPRY1 (IntAct) [PMID 28877994]; SAFB (IntAct) [PMID 28877994]; SDC4 (IntAct) [PMID 28877994]; SEC13 (IntAct) [PMID 28877994]; SEC23A (IntAct) [PMID 28877994]; SEC23B (IntAct) [PMID 28877994]; SEC24C (IntAct) [PMID 28877994]; SEH1L (IntAct) [PMID 28877994]; SEMA7A (IntAct) [PMID 28877994]; SEPHS1 (IntAct) [PMID 28877994]; SEPTIN2 (IntAct) [PMID 28877994]; SEPTIN7 (IntAct) [PMID 28877994]; SERPINH1 (IntAct) [PMID 28877994]; SET (IntAct) [PMID 28877994]; SETD1A (IntAct) [PMID 28877994]; SF1 (IntAct) [PMID 28877994]; SFPQ (IntAct) [PMID 28877994].
ARPC1A interacts with SGF29 (IntAct) [PMID 28877994]; SGTA (IntAct) [PMID 28877994]; SH3BGRL (IntAct/BioGRID) [PMID 31980649]; SH3GL1 (IntAct/BioGRID) [PMID 22863883, 28877994]; SH3GLB1 (BioGRID) [PMID 22863883]; SH3KBP1 (IntAct) [PMID 28877994]; SHKBP1 (IntAct) [PMID 28877994]; SIK2 (BioGRID) [PMID 33947818]; SIPA1L3 (IntAct) [PMID 28877994]; SLBP (IntAct) [PMID 28877994]; SMN1 (IntAct) [PMID 28877994]; SMN2 (IntAct) [PMID 28877994]; SMTN (IntAct) [PMID 28877994]; SNRNP70 (IntAct) [PMID 28877994]; SNW1 (IntAct) [PMID 28877994]; SNX9 (IntAct) [PMID 28877994]; SORBS1 (IntAct) [PMID 28877994]; SORBS2 (IntAct) [PMID 28877994]; SOX2 (BioGRID) [PMID 21280222]; SPINT1 (IntAct) [PMID 28877994]; SPTAN1 (IntAct) [PMID 28877994]; SPTBN1 (IntAct) [PMID 28877994]; SQSTM1 (IntAct/BioGRID) [PMID 28877994, 33545068]; SRC (IntAct) [PMID 28877994]; SRRM2 (IntAct) [PMID 28877994].
ARPC1A interacts with SRRT (IntAct) [PMID 28877994]; SSR1 (IntAct) [PMID 28877994]; STK26 (BioGRID) [PMID 35271311]; STOML2 (IntAct) [PMID 28877994]; STON2 (IntAct) [PMID 28877994]; TACO1 (BioGRID) [PMID 35831314]; TAX1BP1 (BioGRID) [PMID 33545068]; THG1L (BioGRID) [PMID 22863883]; TNIP2 (BioGRID) [PMID 27609421]; TOP3B (BioGRID) [PMID 34709727]; TPD52L2 (BioGRID) [PMID 22863883]; TPRKB (BioGRID) [PMID 22863883]; TRAPPC2 (BioGRID) [PMID 35271311]; TRAPPC2B (BioGRID) [PMID 35271311]; TRIM25 (BioGRID) [PMID 29117863]; TRIM67 (BioGRID) [PMID 36215168]; TRMT10A (BioGRID) [PMID 22863883]; UBE2O (BioGRID) [PMID 36273042]; USP14 (BioGRID) [PMID 30425250]; USP22 (BioGRID) [PMID 35271311]; XPO1 (BioGRID) [PMID 26673895]; YWHAB (BioGRID) [PMID 35271311]; ZRANB1 (BioGRID) [PMID 35944360].
ARPC1A is in a complex with ACTR2 (IntAct) [PMID 14681455, 26655834, 32661131]; ACTR3 (IntAct) [PMID 14681455, 26655834, 32661131]; ACTR3B (IntAct) [PMID 14681455, 26655834, 32661131]; ARPC2 (IntAct) [PMID 14681455, 26655834, 32661131]; ARPC3 (IntAct) [PMID 14681455, 26655834, 32661131]; ARPC4 (IntAct) [PMID 14681455, 26655834, 32661131]; ARPC5 (IntAct) [PMID 14681455, 26655834, 32661131]; ARPC5L (IntAct) [PMID 14681455, 26655834, 32661131].